BOC (Homo sapiens): relations recorded in MSigDB transcription factor motif sets

BOC has its expression controlled by CBFA2T2; CBFA2T3; CEBPA; ESRRA; HNF4A; HOXA4; ITGAL; RUNX1; TEF; VDR.